GO Biological Process Annotations 2025
Organism: Homo sapiens
Source: Harmonizome
curated annotations of genes with biological processes

## cellular response to water stimulus
Any process that results in a change in state or activity of a cell (in terms of movement, secretion, enzyme production, gene expression, etc.) as a result of a stimulus reflecting the presence, absence, or concentration of water. (Gene Ontology, GO_0071462)
Genes: PIK3CA, PRKD2

## DNA protection
Any process in which DNA is protected from damage by, for example, oxidative stress. (Gene Ontology, GO_0042262)
Genes: DCTPP1, GLRX2, LOC102724560, NUDT1, NUDT15

## detection of fungus
The series of events in which a stimulus from a fungus is received and converted into a molecular signal. (Gene Ontology, GO_0016046)
Genes: CLEC6A, CLEC7A, TLR4

## Golgi disassembly
A cellular process that results in the breakdown of a Golgi apparatus that contributes to Golgi inheritance. (Gene Ontology, GO_0090166)
Genes: CDK1, GOLGA2, PLK3, PTGES2, STX5, VRK1

## metanephric epithelium development
The process whose specific outcome is the progression of an epithelium in the metanephros over time, from its formation to the mature structure. An epithelium is a tissue that covers the internal or external surfaces of an anatomical structure. (Gene Ontology, GO_0072207)
Genes: OSR1, PAX2, PAX8, WNT7B, WT1

## negative regulation of protein lipidation
Any process that stops, prevents or reduces the frequency, rate or extent of protein lipidation. (Gene Ontology, GO_1903060)
Genes: DBI, HHATL

## coumarin catabolic process
The chemical reactions and pathways resulting in the breakdown of coumarins, compounds derived from the phenylacrylic skeleton of cinnamic acids. (Gene Ontology, GO_0046226)
Genes: CYP2A6

## establishment of blood-nerve barrier
The establishment of the barrier between the perineurium of peripheral nerves and the vascular endothelium of endoneurial capillaries. The perineurium acts as a diffusion barrier, but ion permeability at the blood-nerve barrier is still higher than at the blood-brain barrier. (Gene Ontology, GO_0008065)
Genes: GSTM3

## proline catabolic process to glutamate
The chemical reactions and pathways resulting in the breakdown of proline into other compounds, including glutamate. (Gene Ontology, GO_0010133)
Genes: PRODH, PRODH2

## benzoate metabolic process
The chemical reactions and pathways involving benzoate, the anion of benzoic acid (benzenecarboxylic acid), a fungistatic compound widely used as a food preservative; it is conjugated to glycine in the liver and excreted as hippuric acid. (Gene Ontology, GO_0018874)
Genes: ACSM1

## cellular response to antibiotic
Any process that results in a change in state or activity of a cell (in terms of movement, secretion, enzyme production, gene expression, etc.) as a result of an antibiotic stimulus. An antibiotic is a chemical substance produced by a microorganism which has the capacity to inhibit the growth of or to kill other microorganisms. (Gene Ontology, GO_0071236)
Genes: CNRIP1, MDM2, MEF2C, RPL23, TP53

## cysteine biosynthetic process from serine
Genes: LOC102724560

## renal urate salt excretion
Genes: ABCG2

## regulation of arginine catabolic process
Any process that modulates the frequency, rate or extent of arginine catabolic process. (Gene Ontology, GO_1900081)
Genes: ATP2B4

## mitochondrial DNA catabolic process
Genes: ENDOG

## negative regulation of eosinophil migration
Any process that stops, prevents or reduces the frequency, rate or extent of eosinophil migration. (Gene Ontology, GO_2000417)
Genes: CD300A, PTGER4

## determination of dorsal identity
Determination of the identity of part of an organism or organ where those parts are of the type that occur in the dorsal region. Identity is considered to be the aggregate of characteristics by which a structure is recognized. (Gene Ontology, GO_0048263)
Genes: CER1, GREM1, LINC02762, WNT8B

## retinol transport
The directed movement of retinol into, out of or within a cell, or between cells, by means of some agent such as a transporter or pore. Retinol is vitamin A1, 2,6,6-trimethyl-1-(9'-hydroxy-3',7'-dimethylnona-1',3',5',7'-tetraenyl)cyclohex-1-ene, one of the three components that makes up vitamin A. (Gene Ontology, GO_0034633)
Genes: RBP4, STRA6

## membrane tubulation
A modification in a plasma membrane resulting in formation of a tubular invagination. (Gene Ontology, GO_0097320)
Genes: CIBAR1, CORO1C, DNM2, MED12, TMCC1

## lysophospholipid translocation
Genes: MFSD2A

## cardiac pacemaker cell differentiation
The process in which a relatively unspecialized cell acquires specialized features of a pacemaker cell. Pacemaker cells are specialized cardiomyocytes that are responsible for regulating the timing of heart contractions. (Gene Ontology, GO_0060920)
Genes: MESP1, SHOX2

## negative regulation of receptor clustering
Genes: FZD9

## negative regulation of mast cell activation
Any process that stops, prevents, or reduces the frequency, rate, or extent of mast cell activation. (Gene Ontology, GO_0033004)
Genes: CD300A, CD300LF, CD84, ENPP3, FER, MILR1

## purine nucleoside catabolic process
The chemical reactions and pathways resulting in the breakdown of purine nucleoside, one of a family of organic molecules consisting of a purine base covalently bonded to a sugar ribose (a ribonucleoside) or deoxyribose (a deoxyribonucleoside). (Gene Ontology, GO_0006152)
Genes: ENPP4, NUDT1

## neuronal action potential propagation
A neurological process that causes the sequential depolarization of a neuron's cell membrane along an axon. (Gene Ontology, GO_0019227)
Genes: CNTNAP1, SCN1B

## ethanolamine-containing compound metabolic process
The chemical reactions and pathways involving ethanolamine (2-aminoethanol) and compounds derived from it. (Gene Ontology, GO_0042439)
Genes: GDE1, GDPD1, GDPD3, NAAA, NAPEPLD

## septum secundum development
The progression of the septum secundum over time, from its initial formation to the mature structure. (Gene Ontology, GO_0003285)
Genes: GATA4, NKX2-5

## susceptibility to T cell mediated cytotoxicity
The process of causing a cell to become susceptible to T cell mediated cytotoxicity. (Gene Ontology, GO_0060370)
Genes: NECTIN2, PVR

## ADP biosynthetic process
The chemical reactions and pathways resulting in the formation of ADP, adenosine 5'-diphosphate. (Gene Ontology, GO_0006172)
Genes: AK2, AK5

## leukotriene B4 catabolic process
The chemical reactions and pathways resulting in the breakdown of leukotriene B4, a leukotriene composed of (6Z,8E,10E,14Z)-eicosatetraenoic acid having (5S)- and (12R)-hydroxy substituents. (Gene Ontology, GO_0036101)
Genes: CYP4F12, CYP4F2, CYP4F3

